Organism: Gallus gallus
Source: Gene Ontology annotations
Aspect: biological process
Evidence codes: IEA electronic annotation

Genes annotated directly (2):
- NRP2 (neuropilin 2): involved in, IEA
- SEMA3E (semaphorin 3E): involved in, IEA

GO term: gonadotrophin-releasing hormone neuronal migration to the hypothalamus
The directional movement of a gonadotrophin-releasing hormone producing neuron from the nasal placode to the hypothalamus.
Identifier: GO:0021828
Synonyms: gonadotropin-releasing hormone neuronal migration to the hypothalamus
Parent terms: is a neuron migration; is a hypothalamic tangential migration using cell-axon interactions; part of hypothalamus gonadotrophin-releasing hormone neuron development
